Transcription factor: Mef2c (myocyte enhancer factor 2C) (part 3 of 4)
Species: Mus musculus
Database: TFLink, small- and large-scale evidence

Targets, continued:
Diaph3, Jun, Gk5, Tmem138, Lrrk2, Kif2c, Rps27l, Gm43552, Actr1a, Nfxl1, Nid1, Itsn2, Dnajc16, Ecd, Slx4ip, Ankrd42, Tef, Ttc14, Clasp1, Mterf2, Dhodh, Vps37c, Vwa1, Elapor1, Pum2,
Aifm2, Bak1, Fbrs, Hoxc9, Ndufv1, Mknk1, Cisd2, Slc14a2, Hoxc10, Stard9, Ptpn12, Ankef1, Fzd8, Dsg2, Calm2, Acsm3, Hsf2bp, Fam124b, Prpf8, Acat2, Nans, Snx33, Phactr4, Ndufs7, Fxyd3,
Zscan10, Tiam2, Bola3, Efcab12, Kcnj2, Topbp1, Ube2l3, Efcab7, Pnpla7, Sbno2, Tmem156, Zdhhc12, Pcolce2, Klhdc9, Shb, Skic3, 2310061I04Rik, Ric1, Nrp1, Dpysl4, Usp11, Ntn4, Etl4, Tnfrsf21, Fbxo38,
Lztfl1, Sdk1, Srd5a2, Ddx17, Leng8, Rae1, Yif1b, Ednrb, Setmar, Ppih, Hoxa2, Myrip, Mfap3, Drg2, Slc39a9, Ptch2, Sun3, Phf11, Lancl2, Col4a1, Galc, Peli2, Cdk5rap2, Hnrnpa3, Supt4a,
Nsun2, Gars1, Ntn5, Flacc1, Elovl1, Prkcg, Ackr5, Rnf130, Shld1, Tmem131l, Vapa, Hnrnpf, Cdk5r2, Sin3b, Ccdc126, Ranbp17, Pwwp2b, Oasl1, Tgif1, Megf11, Enpp1, Tyro3, Arcn1, Herpud2, Tenm4,
Mybpc2, A630001G21Rik, Syn1, Ube2h, Tvp23a, Slco5a1, Oog4, Echdc3, D7Ertd443e, BB014433, Dnah6, Cfap157, Sash1, Ltv1, Rubcn, Dmtf1, Frat2, Spata6, Adam11, Slc7a7, Ncaph, Cavin1, Ttbk1, Usp48, Svil,
Gzme, Lpcat2, Mtmr4, Acadvl, Arl5a, Mospd3, Sh2b1, Ccdc59, Dhx16, Itga10, Lgals8, Zfp808, Proca1, Vmac, Ptpn4, Hectd4, Traf3ip3, Prdm6, Clcf1, Ndufaf6, Oat, Nsun3, C1qtnf1, Angptl7, Hlx,
Ngb, Mmp9, Ptprb, Cyb561, Xrcc4, Apobec1, Ppp1r37, Foxn2, Ffar4, Orai3, Pdc, Plekhg3, Sde2, Tert, Srpk1, Plekho1, Flg2, Mrps30, H2ac6, Ppil2, Cdv3, Wdr95, Ddah2, Gm17349, Pcdhb13,
Arhgef40, Caprin1, Frmd5, Fpgt, Cops5, Zim1, Exosc5, Ccdc89, F7, Npat, Fnta, Stmnd1, Aplp1, Hspb6, Cacul1, Cars2, Gm19684, Gys1, Uvssa, Tmc6, Ppm1j, Mdm2, Lbp, Tom1l2, Cox15,
Pigk, Eif4h, Bid, Ubxn8, Cisd1, Cpeb2, S100pbp, Pdgfrl, Kctd18, Rybp, Dync1h1, Bmper, Cox18, Eif2ak4, Thbs2, Irak4, Smim1, Lmf1, Tnfsf10, Mxd1, Uba5, Mrpl43, Cblb, Scarb2, Tagap1,
Trp53rka, Ints12, Retsat, Ipo8, Vgll2, Psmg3, Rnase1, Mis18bp1, Adrm1, Tbc1d10a, Tmem271rt, Kdr, Dgat1, Myom1, Hnrnpk, Dhrs7c, Mitf, Vip, Cdk1, Grap2, Kdm6a, Mcur1, Ecsit, Intu, Art1,
Acot11, Ccndbp1, Zc3h11a, Echs1, Kifc2, Trir, Gm14326, Plekhm1, Ccdc141, Zfp672, Pnlip, Ghr, Taf3, Spcs1, Gpx5, Fus, Arhgap11a, Nr3c2, 4930469K13Rik, Wtip, Acer2, Yap1, Hnrnpdl, Dapk2, Taf1d,
Coro2a, Brsk2, Neb, Aen, Dmwd, Bnip1, Naa10, Atp6v1c1, Myo9b, Spdl1, Tpt1, Nmral1, Gaa, Mtfr2, Rbm39, Glis1, Mycbpap, Zbtb14, Tgfb2, Psmb1, Spag8, Or2z8, Dhrs1, Ccnq, Saxo1,
Ip6k1, Castor1, Morc3, Arhgap1, Khdc3, Mpc2, Rac3, Nlrx1, Clec4n, Nmnat1, Rabggta, Miga2, Bcl2l10, Tbc1d31, Dvl2, Jmy, Ncor2, Gm13278, BC034090, Snrnp35, Cxcl16, Cdh16, Hibadh, Cpq, Mex3b,
Tab1, Traj26, Aopep, Grm8, Ism2, Dusp23, Prcd, Zfp839, Prss45, Radil, Xpo6, Tspan6, Tiparp, Zkscan1, Adamts15, Lsm7, Ctdp1, Zfp819, Nudt6, Arhgap19, Nupr2, Cand2, Sh3tc2, Nudt7, Stra6,
Sim2, Mthfd2, Mtrr, Bcl6, Sstr2, Naxe, Gsc, Mrpl55, Tbl1xr1, Glipr1, Ttc7b, Psmg4, Map3k14, Dynlt2b, Crtam, Qtrt2, Rbpms, Gucy1b1, Lmo7, Synj1, Cnpy3, Nefl, Med6, Noc2l, Gatad1,
Tekt2, Igfbp6, Epha7, Ccdc134, Qdpr, Cep78, Or6p1, Agbl5, Bdh2, C4b, Vps26b, Tmem50a, Agap2, Daam1, Lmo4, Tmem240, Mmd, Lhx2, Lrriq1, Cenpf, Vps9d1, Rnf113a1, Aldh1a1, Svbp, Vamp3,
Klhdc3, Mettl28, Klhl17, Stpg1, F2r, Ap3m2, Map3k10, Sco1, Kiz, Tmem14a, Crhr2, Lmbrd2, Prkrip1, Zfp428, Ccdc174, Rpl41, Tmem132e, Aim2, Chmp6, Selenoo, Hprt1, Ilf2, Poglut2, Zbtb43, Add1,
Map4k5, Zc3h6, Numbl, Spata21, Traf2, Osgepl1, Mlycd, Smim17, Ctnnbl1, Sh2d3c, Lbh, Rbx1, 4930408O17Rik, Vamp2, Khnyn, Kctd11, Gm7008, Nr4a1, Agbl1, Ric8b, Smyd3, Adamtsl1, Cbs, Pias1, Tomt,
Pla2g7, Slc25a35, Mydgf, Lpar2, Pknox1, Klhdc1, Prrt4, Med8, Armc2, Pycr1, Nbeal1, Scube3, Lmnb2, Ppil4, Atrn, Fem1b, Dpp10, Mib2, Vil1, Ankib1, Pthlh, Thg1l, Banf1, Atn1, Adprs,
Cep295, Rhot1, Lmo2, Srsf11, Zbtb4, Fam89b, Syngr1, Trib2, Akap10, Pla2g1b, Efhd2, Prcc, Ccdc71, Tagln2, Caps2, Smim12, Slc25a32, Gm10715, Celsr2, Deptor, Pabpc4l, Washc2, Tlr5, Zcrb1, Camkv,
Serinc4, Rpl19, Ablim1, Psen1, Ankrd39, Vps33b, Eif4ebp1, Homer1, Polr2e, Psd3, Aktip, Pfkm, Rbms2, Osbpl8, Commd5, Dsel, Ldb2, Heatr5b, Sun2, Rasl10a, Mov10, Fam135a, Ripply3, Tex261, Gipc3,
Frmd8, Ap2a1, Riok1, Pclaf, Mindy1, Eya1, Abhd4, Enah, Htra3, Macrod1, Mtap, Chaf1a, Gmps, Rgs2, Kif13b, Nedd4, Rprd1a, Ccdc160, Hcrtr1, Dll4, Cfap36, Apol6, Rev1, Ogfr, Rcan2,
Cdk5, Mageb3, Bnc1, Cmtr2, Nek3, Hacd1, Sec61a1, Zfp599, H2ac20, Gpr68, Slc7a1, Dlec1, Sumo1, Slc30a7, Abcb1b, Ube2n, Mchr1, B3gnt9, Cep85l, Tpcn2, Fam3a, Shroom4, Col11a2, Foxi3, Vwa8,
Lins1, H2-Q6, Setd1a, Cyfip1, Vps33a, Zbtb17, Cenpb, Pidd1, Tmem8b, Kpna1, Tbc1d10b, Rnmt, Enox1, Sult6b1, Hebp2, Macir, Pdrg1, Wdr83os, Rrm2, Cep55, Tbc1d22b, Mettl25, Man2b1, Cdk2, Pitpna,
Carmil3, D830039M14Rik, Prelid3b, Amd1, Med1, B3galt1, Fcho2, Cln3, Crebzf, Fam13a, Rd3, Aasdh, Mettl1, Cpap, Eeig1, Zfp457, Acer3, Bcat2, Calr, Afg2a, Polg2, Nudcd3, Smarca5, Slc29a3, Llgl1,
H2-T24, Spata2, Cc2d2a, Gm26920, Diaph2, Rexo4, Asap3, Bfsp1, Mob2, Mllt1, Pabpc1l, Ttll12, Ccdc50, Tmem177, Pla2g4c, Dcaf15, Tmem44, Bcas1, Mrpl45, C1rl, Sema3d, Serpina3n, Marchf2, Oit3, Ribc2,
Med11, 1110004F10Rik, Anxa4, Txlng, Btf3l4, Dnah7b, Papolg, Smad3, Pick1, Shc1, Gng2, Eif3b, Bltp3a, Etaa1, Ncbp3, Pecam1, Arhgap33, Lamb1, Sh3pxd2b, Igkv8-28, Calml4, Lrsam1, Zfp280c, Enoph1, Gdf1,
Gnaq, Lmbrd1, Dnaaf5, Kif17, Cdc25b, Rmc1, Gm42957, Eif2ak2, Fam169b, Fam151b, Klf14, Pinx1, Metrn, Idua, Cd28, Trim55, Fchsd2, Ppp1r12c, Ptprn2, Grhpr, Tesk2, Mybpc1, Spata31d1b, Zc3h7a, Unc50,
Fam217b, Zfp882, Ptrh1, Kcnip3, Naa12, Galnt14, Gpatch2l, Fancl, Zfp846, Card14, Ifit1, Kif18b, Usp35, Eef1b2, Ebf1, Tssk6, Nprl3, Ddx39a, Pigu, Dlx5, Slc47a1, Abcc10, Cnih1, Ube2e2, Slc25a27,
Kif23, Ipo9, Cdkn2a, Fth1, Nap1l1, Bicdl1, Znrf2, Myo15a, Arhgef1, Lair1, Trim14, Hdac1, Atp1b2, Emd, Akap5, Sqor, Arhgap32, Mycbp, Elovl4, Lce3e, Suv39h2, Ank1, Ctdspl2, Tie1, Ccdc17,
Cox5b-ps, Ppfia3, Adgrg6, Maml3, Paqr3, Tnfrsf23, Ces2f, Fzd4, Ctla2b, Gnb2, Zdhhc4, Pcdhga7, Plcb4, Trip13, Mcu, Ca8, Abca12, Ulk2, Senp3, Idh1, Ppp1r3c, Thbd, Mthfr, Rnpep, Hrct1,
Hoxb6, Dynlrb1, Tmod1, Tmed3, Fam110c, C1galt1c1, Snx32, Arhgap21, Gca, Gpatch8, Cwc22, Ier5, Zdhhc13, Borcs6, Ublcp1, Olr1, Ccne1, Tnfaip8l1, Arid1b, Mterf3, Fcsk, Spp1, Prss33, Rxfp2, Brms1,
Smc1a, Ttll4, Kctd13, Or4d10b, Rnf187, Rbbp5, Man1c1, Mast3, Immp1l, Arap3, Ankrd13a, Mafk, Ror2, Top3a, Tbc1d15, Rusc1, Ltbp2, Sh3bp1, Fam220a, Pdzd2, Ubtd1, Zfp773, Fahd1, Fezf2, Cage1,
Lhfpl3, Ifih1, Exoc3, Aldh3a1, Inha, Il20rb, Isy1, Elavl4, Ly6g6d, Cherp, Gask1b, Fcnb, Rsph1, Maf1, H2-Eb1, Tars3, Map3k21, Exoc7, Gtf3c3, 4930444P10Rik, Cyria, Arid3b, Gpcpd1, Sft2d2, Emilin1,
Kif21a, Odc1, Myo9a, Pgam5, Vav2, Dnaaf4, Get1, Kif6, Tbl1x, Clec9a, Nedd9, Dusp22, Snx27, Phactr1, Trpm8, Rnf10, Phospho2, Zc3h15, Zfp37, Mt-Cyb, Rcbtb1, Dnajc15, Acly, Timm17a, Arap1,
Pik3ap1, Tfr2, H2al3, Klf4, Sarm1, Sulf1, Casq2, Lrfn2, Cpne8, Adam19, Gorasp2, Csrp3, Maskbp3, Med21, Mrpl20, Gpbp1l1, Fgf16, Wasf3, Ddx25, Gpr160, Cd34, Cemip2, Cep72, Cenatac, Pisd,
Sema5a, Wnt9a, Coq4, Slc37a1, Rbfox1, Fuom, Rfx2, Prps1, Abcc9, Tfg, Arhgdia, Rbm47, Rnf25, Mpc1, Acvrl1, Tinf2, Irgm1, Alms1, Nat2, Il20ra, Clec5a, Brd8, Gpx1, Trmt44, Chid1,
Hnrnpul2, Zfp54, Gm28036, Plcl1, Ddx6, Ust, Ulbp1, Txndc11, Tob1, Zmiz2, Klhl8, Tipin, Rprm, Yars2, Odad2, Dcaf4, Cdc45, Gstp3, Cdh10, Oxsm, Snx18, Trappc10, Rab31, Cited2, Gm43738,
Cltc, Gtf3c1, Ccno, Slc67a1, C4bp, Pik3r3, Dipk2a, Commd1b, Camk2d, Dlg4, Afap1l1, Ell2, Zfp235, Cfap52, Psmd13, Rpp14, Apoo, Fam229a, Rest, Naa38, Cnst, Prg2, Irf7, Gtse1, Zfp105,
Klc3, Rbm25, Heatr1, Nkrf, Hacd2, Psmb4, Kcnn4, Plekha1, Haus2, Irx5, Zik1, Alad, Serpina16, Trnt1, Jade1, Rab11b, Gcnt7, Crtc2, Mrps9, Slc35e1, Nfkbib, Rabac1, Dennd1c, Pygl, Rdh9,
Slc35d1, Qrsl1, Ocln, Dnase1l2, Alkbh1, Plekhm3, Bcl6b, Adgrf2, Atad5, Man2c1, Zfp354c, Yipf6, Zxdc, Ing2, Gabpb2, Pak4, Top6bl, Dhtkd1, Pogk, Fbxo24, Tbc1d30, Haus4, Txnrd1, Dbi, Cacna1h,
Farp1, Ifit3, Sorcs2, Trmt10b, Tsen34, Stim2, Wdr86, Prickle3, Rrm1, Pfn2, Mdn1, Pou6f1, Tmem108, Drd2, Dnase2a, Crybg1, Zfp879, Map3k2, Ei24, Larp1, Pcdhgc4, Foxl2, Ect2, Dus3l, Axin1,
Tnfrsf13b, Pgf, Gpc4, Agap3, Tmem145, Chchd7, Ptpru, Wdr41, Mettl21a, Nr1h3, Macf1, Traf5, Lef1, Nol4, Dexi, Gramd4, Fxr2, Amigo2, Derl2, Col24a1, Myo6, Nsd2, Mttp, C1qtnf2, Tnni3,
Agrp, Nr2c1, Polr2l, Synj2, Pign, Nfasc, Farp2, Gpd2, Obsl1, Rnf135, Zfp236, Ythdf2, Cul7, Myg1, Tbkbp1, Rab19, Tzmp1, Cimap2, Cyp2b13, Bcl9l, 1810024B03Rik, Uprt, Ttc39a, Sav1, Slc38a12,
Mindy4b-ps, Dnajc9, Invs, Hspb7, Zbtb26, Tedc2, Bod1l, Pde4d, D430041D05Rik, Pqbp1, Snn, Casd1, Aars1, Lama2, Rpn1, Gnal, Dffa, Dnajc22, 2310009B15Rik, Nusap1, Strbp, Vax2, B3gnt8, Cfap47, Slc25a1,
Sh3bgrl2, Manf, Ifnlr1, Sf3b2, Pkn2, Klf13, Sec23a, Ninl, Celf6, Comtd1, Vstm4, Stk38, Rorc, Shroom1, Gm9903, Hmgxb4, Tmed7, Wdr76, Tob2, Msi1, Srsf9, Grin1, Osgep, Hhat, Fbxo7,
Ndufs2, Faap24, Hbegf, Hdhd5, Bud23, Lhpp, Vrk3, Ccdc127, Polr3e, Coro2b, Fignl2, Ostc, Glrx3, Tpm2, Sord, Traj29, Gosr1, Palm, Atxn7l1, Ankrd13d, Asic1, Ssu2, Zfp746, Ptpra, Araf,
Plxna3, Ssx2ip, Mfhas1, Hk1, Itk, Alcam, Krt14, Hipk4, Rfc4, Rhbdl2, Inka1, Gata3un, Fancc, Dync2i1, Abca15, Atp8b5, Kiaa0100, Rsad1, Ankfn1, Map4, Adamts17, Nudc, Stxbp2, Efr3a, Fgl2,
Ldlrad3, Rpl3l, Havcr2, Ada, Usp24, Foxp1, Flt3, Fndc3a, Gm12258, Zfp618, Nphs1, Mapkapk3, Gm26596, Ereg, Gulp1, Relch, Tmem102, Nus1, Mbd5, Cog6, Iqcc, Wdr19, Myo7a, Ltbr, Banp,
Ebf3, Spink10, Tbx2, Socs6, Usf1, Pygm, Fam120b, Slc9a9, Gjb5, Ctcf, Mavs, Mapk9, Ints2, Pttg1ip, Ppp1r16a, Nfatc3, Hs2st1, Insyn2a, Adgrb2, Tmem204, Elp5, Zfp827, Spata33, Zfp655, Zfp971,
Stx11, Slc45a4, Pcnx2, Limk1, Masp1, Rps8, Tnfrsf12a, Zfp872, Tnfrsf19, Syt5, Rab8a, Chst3, Bok, Ighmbp2, Tjap1, Mrps23, Bbs9, Sidt2, Cracr2a, Gde1, Pfas, Trp53inp1, Psmd9, Bhlhe22, Dpy19l4,
Tsen2, Irf2bp1, Mcoln1, Med31, Vma21, Usp31, Drc12, Snrpa1, 4930503L19Rik, Slc13a3, Vegfc, Prpf18, Sfmbt1, Cnbd2, Arvcf, Ptgr2, Selenoi, Abhd13, Atcay, Greb1, Slc16a10, Ppargc1b, Calcrl, Hmbox1, Ccdc32,
Nabp2, Taf9, Marveld1, Zc3h8, Tmem154, Sdr39u1, Phax, Pyroxd2, Yeats4, Acvr1, Ezh2, Hdgf, Amotl2, Atoh8, Ccdc85c, Tmod3, A530084C06Rik, Wfdc1, Ptrhd1, Slc26a6, Kcnh3, Methig1, Osbpl2, Pfn1, Cxcl1,
Hes5, Sepsecs, Gigyf2, Fam98c, Appl2, Syde1, Rabl2, Zmynd11, Tsr3, Ufl1, Muc1, Lamc1, Cldn7, Xpot, Rps28, Slc9a6, Commd2, Ccdc122, Kctd20, Atl2, Ca3, Usp47, Gpt2, Hdac8, Fam181a,
Tbc1d9, Axl, Actl9, Asah1, Sae1, Terb1, Supt20, Kctd7, Mrps22, Map6d1, Shank1, St13, Pelo, Kdm8, Dclk3, Pwp2, Bmpr2, Ddx20, Fignl1, Me3, Wdr43, Slurp1, Ces1a, Wdr53, Arel1,
Rad23a, Zcchc4, Ighv2-6, Ankrd37, Sgca, Uqcc1, Plekha2, Polr1b, Dlg2, Arhgap31, Txndc12, Brcc3, Elf1, Mthfd2l, Iqub, Mrpl46, Bop1, Fam124a, Lars1, Zfp954, Mylpf, Atrip, Fgfr1op2, Amot, Las1l,
Slc7a6, Nckap5l, Usp39, Tada3, Actl6a, Anks1, Mmd2, Ube2z, Angptl2, Setbp1, Smpd1, Gabarapl2, Pabir2, Myo1d, Pola2, Tigd2, Stpg4, Med14, Hsd11b1, Dscc1, Tcaim, Flt3l, Cdc42, Brix1, Mapk1ip1l,
Papln, Surf4, Bola2, Or2w3b, Mboat2, Tmem53, Tubb5, Faf1, Tnfrsf9, Scfd1, Mturn, Utp18, Gphn, Poldip3, Zer1, Rpgr, Trappc8, Kctd8, Dynlrb2, Serpinh1, Arih2, Tmem150c, Hmg20a, Kctd14, Rab11a,
Zfp57, Abcc4, Ift80, Eno1, Cdc37l1, Tmem216, Il18r1, Vps4a, Cimip2c, Abca8a, Gtf2a2, Prdm5, Stx18, Alg9, Scaf8, Degs1, Nfkbid, Cdk16, Cdkl3, Calhm2, Ttll6, Nup160, Polg, Abcg2, Gcc2,
Npy2r, Prnp, Gm3604, Nrg4, B4galt7, Siae, Spmap2, Usp38, Magi1, Ccl25, Rhobtb2, Strip1, Epb41, P2ry10b, Gm17268, Zfp473, Nuak2, Polr3h, Pygo2, Syt12, Tnfsf9, Tubgcp3, Zyx, Srp68, Adrb1,
Reps1, Dip2b, Vps72, Igsf8, Dph6, Nucb1, Ttll10, Pnrc1, Cd300lb, Ptprs, Padi2, Rab5b, Dnah2, Pop1, Tmem144, Lmna, Yme1l1, Sval2, Polr3g, Slc9a1, Jdp2, Elovl5, 4921508M14Rik, Rab37, Wfdc10,
Ppp1r9b, Igbp1, Pcdh9, Fam185a, 2210016L21Rik, Tbc1d12, Dut, Dnal4, Usp29, Casp2, Armc10, Gabra4, B3galnt2, Ms4a5, Pabpn1, Mrm3, F930015N05Rik, Gpr107, Acsbg3, Mpped1, Golga3, Cmbl, Nek8, Acsl1, Izumo1,
Mlf2, Aknad1, Atxn10, B4galt6, Zfp592, Pomt2, Mtmr7, Hnf1b, Fkrp, Ydjc, Mog, Icmt, Frmd4b, Snai1, Zc3h4, Tmtc1, Ankrd52, Mrps7, Cd83, Lrrc3, Gdf6, Ndufb3, Bcl11b, Slc33a2, Gtf3c6,
Crtc3, Nek1, Eps15l1, Necap1, Gm10719, Dusp2, Znrd2, D2hgdh, Pole4, Ift70a1, Fam168a, Prpf3, Tns2, Abce1, Tbc1d19, Tln2, Akap1, Vps37d, Arhgap40, Kifc3, Stau1, Acap3, Slc2a12, Msx1, Chaf1b,
Aldh5a1, Atp6ap2, Gm20538, S1pr5, Mzt2, Pdxp, Qrfpr, Hmgb4, Kif19b, Glb1l2, Sp100, Chd1l, Fscn3, Ppil3, Emc2, Dhrs13, Cables2, Npc2, Serf1, Dnah14, Itga4, Nek9, Ldb1, Fat4, Med27,
Clcn1, Utp14a, Ppp2r3d, Pla2g5, Arid1a, Zswim5, Cep128, Npr3, Sec14l2, Smim43, Haus7, Fam76b, Marchf4, Fsd1, Ppp1r8, Cad, Lysmd3, Nudt14, Or5c1, Cpd, Gmeb2, Nrg2, Cd300c, Zdhhc9, Mfap2,
Trim62, Fndc10, Kif13a, Inpp5b, Wdr24, Snrpd3, Crk, Hipk1, Acvr2b, Ppp3ca, Dennd2b, Swt1, Tiprl, Abcb4, Zfp593, Eef1akmt1, Tubb2b, Ercc5, Noct, Serinc3, Gpatch1, Tpi1, Clstn3, Epc1, Hspa5,
Cyb5a, Krt20, Cmtr1, Mrc2, Cep152, Bpnt1, Dbp, Med12l, Mrps12, Dtx3, Tbc1d17, Ubtd2, Nicol1, Ciz1, Igsf9, Psg16, Jade2, Zfp90, Prr5, Cd109, Atp13a1, Rpl28, Inpp4b, Itgam, Ccz1,
Ttll8, Atg4b, Cic, Tlcd3a, Abcg4, Il17rb, Mrpl39, Nefm, Brinp2, Gbp6, Pigb, Ptgr3, Atp5pd, Slc5a9, Crip3, Cmah, P3h4, Taco1, Zfp940, Gm20696, Gfm1, Pten, Mpeg1, Ggt1, Chd9,
Spg11, Snx22, Ehbp1l1, Fmnl2, Ttf2, Ppp2r2c, Tusc3, Slc66a2, Rarg, Cfh, Zfp729b, Tmem62, Ice2, Dpp9, Foxp2, Lmnb1, Adck5, Cpt2, Cpne6, Washc5, Rgs20, Fdxr, Nrbf2, 2010109A12Rik, Gstcd,
Pcbp4, Cfap410, Srprb, Xpo1, Ufsp2, Mest, Dcp2, Iqck, Med7, Rtn3, Saal1, Itpr3, Ddx50, Pcca, Dcaf5, Gapdh, Cdc7, Aqp9, Egfl7, Zfp446, Rbm19, Pfkfb1, Lca5, Scyl3, Pcnx3,
Flt4, Vps51, Ccl12, Nfkbiz, Tafa3, Slc1a1, Tram2, Ubxn4, Mcc, Uqcr10, Exoc6b, Zfp292, Gar1, Dusp19, Slc23a3, Brd1, Sf3a3, Ube3d, Calu, Fjx1, Hnrnph1, Crebl2, Lmntd1, Cyp4v3, Cenpt,
Snx8, Cep85, Rer1, Cdkn1b, Plppr3, Cabp4, Pld1, Supt6, Rab13, Fam110a, Dnai4, Hgs, Gtf2h5, Tmem101, Sec24d, Eny2, Dmpk, Pdpn, Armh3, Nfe2l2, Fbxw17, Mrpl30, Zkscan7, Ppp2r3c, Dars2,
Aloxe3, Smim5, Ptpn14, Slc35b1, Nxn, Zbtb8os, Taf11, Drg1, Aldh1l2, Cfap300, Asb2, Wipi1, Fggy, Cnot6, Luc7l3, Nr1d2, Asap2, Gpr4, Csnk1d, Nprl2, Nit1, Arv1, Plin5, Otud1, Garnl3,
Phtf1, Drap1, Arhgef37, Cep350, Bmp8a, Atp6v1d, Bace2, Lama5, Rrp1, Gkn3, Rps3a1, Tmem86a, Trim34a, Emx1, Spaca6, Fbxl7, Txn1, Thap2, E130208F15Rik, Lmtk3, Ak1, 6820408C15Rik, Septin5, Pglyrp1, Dpm3,
Nucleolin, Duox2, Map3k12, Jkampl, Meioc, Pgm2, Arl4d, Brox, 1700069L16Rik, Fcho1, Sptlc2, Slc43a2, Espnl, Cox20, Mif4gd, Mob1b, Cxxc5, Cacna1g, Eif4e3, Srcin1, Krtap4-25, Dcun1d4, Vps35l, Ecpas, Spon2,
Ebf2, Amz1, Thsd1, Eapp, Pbld1, Rnasel, Ropn1l, Arhgef2, Pepf, Slc26a10, Fbxo4, Maml2, Nudt19, Scpep1, Cdk19, Cblc, Lpin2, Glrx2, Actr3b, Ssh1, Celf5, Rbsn, Nsd3, Zwilch, Myom2,
Cgn, Icam5, Macrod2, 2310022A10Rik, Rhbdf2, Pcnp, Hfm1, Psmc1, Smim33, Zfp275, Pfdn6, Ywhah, Ubxn6, Lyset, Scarb1, Arhgef4, Timcc, Psmb2, Zmpste24, Gm20517, Defb42, Dchs1, Setd3, Arl5c, Fas,
Stx12, Kif24, Bet1l, Adam12, Bglap, Nexn, Mrto4, Snx2, Serp2, Uty, Ccdc90b, Dctpp1, Mtmr11, Slc14a1, Hspbp1, Ascc3, Zfp414, Rabepk, Kndc1, Foxo3, Aox1, Fhl1, Slc12a6, Prkcd, Gipr,
Rrp9, Megf8, Lnx2, Pou2af3, Drc11l, Scrn3, Bambi, Ergic3, Rcvrn, Traj30, Prkab1, Necap2, Dnaja4, Rell2, Mrpl49, Sephs1, Sp3, Ubl7, Pmpcb, Nkapl, Zfand2b, Gns, Slc22a21, Gin1, Serpina3a,
Ints1, Dtwd2, Zfhx4, Kbtbd8, Ube3b, Copz1, Psma2, Pdgfb, Exosc4, Nhsl1, Denr, Tacc1, Chst9, Fance, Snhg16, Rcan3, Clk3, Lrrc75a, Park7, Bmp1, Pcdhga11, Fgf12, Fam162a, Tyw5, Eif3i,
Hip1r, Foxn4, Fry, Plppr2, Slc40a1, Vasp, Strada, Babam1, Bmi1, Coa3, Tas2r143, Susd1, Plscr2, Zfp617, Csf1, Tex14, Trip4, Pmm1, Vegfb, Grp, Stard3nl, Zfand6, Trim69, Cenps, Wsb1,
Arhgap10, Zfp282, Hcfc1, Foxl1, Hoxa4, Inpp5a, Eef1a1, Zkscan14, Scn2a, Cnot8, Larp6, Tgfbi, Tbx21, Zic4, Slc39a11, Actl6b, Ikzf4, Zkscan8, Vcf1, Zfp260, Mief2, Ngef, Mxd4, Epsti1, Mrpl21,
Ppfibp2, Map2k3, Cyyr1, Cd93, Dmrt2, Il1rl2, Prm3, Dnah7c, Mink1, Ttc9b, Ccdc73, Hspa14, Arhgap17, Cep131, Mfn2, Marchf8, Acy1, Hoxb3, Lrrc46, 1700009N14Rik, Klf15, Lrrn3, Pear1, Atg16l2, Xaf1,
Dennd2d, Mfap3l, Ccdc9, Rbm11, Sema4f, Pvr, Rho, Cpm, Ido1, Eif2b2, Spout1, Hif1a, Trpt1, Spag9, Cr1l, Fbln2, Rabgap1, Tspan5, Ska1, Suds3, Mtg1, Slitrk5, H2bc4, Mfn1, A930004D18Rik,
Atp5mj, Elac2, Gstp1, Ccdc93, Myh9, Gramd1b, Bloc1s4, Mfsd6, Rps9, Rhbdf1, Zfp322a, Rbm4, Marchf7, Slc25a26, Ranbp2, Cst3, Unc5c, Tmem176b, Abcb11, Lrp2bp, Bzw1, Pan3, Zdhhc16, Ciao3, Oasl2,
Cachd1, Hdac9, Rps7, Rnf185, Chp1, Cadm3, Rnf123, Gsx1, Ifitm1, Vmn1r181, Bpnt2, Coil, Eif1, Zranb3, Cyba, Myt1l, Accs, Tgfa, Cfap97d1, Kif20b, Rpl9, Mtmr14, Fstl3, Ccsap, Sdk2,
Ccdc28a, Sertad4, Sox9, Rab5c, Lhx8, Anapc15, Cpsf7, Ano6, Rhpn1, Tmem167b, Nck1, Il1r1, Axdnd1, Rnpc3, Parp10, Gm5113, Hoxb9, Abhd17a, Mtm1, Ttll7, Tpd52l1, Pcsk5, Fkbp5, Lrp6, Slc25a4,
Npc1, Pus7, Entrep3, Pkn3, Lhfpl2, Arl5b, Krt222, Abr, Dgat2, Jam2, Col1a1, Mcub, Pop4, Pla2g2a, Mcf2l, Kdm5a, Slc23a1, Unc5b, Adsl, Nol9, Utp14b, Josd1, Arpc1b, Hsp90b1, Ndufb7,
Gabpb1, Krt88, Sestd1, Arl4c, Cibar1, Tp63, Ncald, Tsku, Supt16, Or6y1, Lrp4, Hyal2, Pcgf1, D130043K22Rik, Naa35, Tmem40, Mtdh, Zfp346, Hes6, Acy3, Rpl35, Gng10, Scnn1g, Yipf4, Gda,
H2bc7, Stk24, Mmgt2, Nup42, Rasgef1c, Cenpi, Hagh, Tubb3, Gm10382, Elmo1, Stbd1, Cct2, Zfp541, Phf12, Spns1, Tbc1d24, Gja3, Apba3, Zfp286, Spcs2, Blzf1, Nup37, Rnft2, Rhbdd2, Zfp74,
Chd2, Atg14, Zmym6, Pde4dip, Mtg2, Slc49a4, Tnfsf8, Ramp1, Olfm1, Ring1, Rab11fip4, Creb5, Atp5f1a, B4galt2, C1galt1, Edem3, Dnaaf19, Anapc16, Lactb, Atf7ip2, Trim46, Fam20b, Pip4k2c, Gm10306, Ddx11,
Nhlrc3, Abat, Dcaf13, Rad9a, Srebf2, Ackr4, Atg16l1, Ppm1h, Atg5, Zfp963, Rnaseh2a, Bscl2, Rab21, Specc1l, Yipf5, Acacb, Acin1, Fn1, Dok5, Ppp1r13b, Pla2r1, 4930507D05Rik, Fgf8, Zfp60, Moap1,
Selenof, Qtgal, Fbxo6, Mideas, Cnep1r1, Spryd7, Slc36a1, Prxl2a, Stil, Ier3ip1, Rnps1, Nicn1, Nup35, Gab1, Nol8, Usp20, Sptan1, Mettl24, Ifi213, Ccn1, Chn1, Dennd4c, Nmd3, Snrnp200, Mrpl19,
Crabp1, Pax1, Agpat5, Elp1, Ap1b1, Zbtb35, Ampd1, Hykk, Zfp94, Tmed10, Htatip2, Serpine1, Myo1e, Cdc50a, Rhof, Prrx2, Rapsn, Lca5l, Scd2, Cln8, Trmu, Aqp1, Mrpl10, Aco1, Srbd1,
Asl, Rassf2, Lias, Ly6h, Stambpl1, Polr3f, Sos1, Gtf2f1, Ankrd16, Dgki, Gstm7, Ambra1, Pla2g2e, Ctdsp2, Vamp1, Rnf152, Vapb, Galk2, Tcaf1, Mapk1, Nell1, Tram1, Trpv2, Uqcrh, Ccdc158,
Lsm4, Vps41, Lamtor1, Olfm3, Rad51ap1, Fgfr2, Rpl10, Ywhaz, Samd12, Pomgnt2, Samd9l, Zbtb6, Immt, Uxs1, Htr2a, Lsm6, Fam107a, Tcam1, Psma3, Dram2, Rgp1, Fcgr2b, Tomm6, Ndufa2, Cdk20,
Sh3bp5l, B430218F22Rik, Cog4, Rwdd3, Fndc5, 4930523C07Rik, 6430550D23Rik, Tnni3k, Zfp24, Smarcd3, Aldh1b1, St3gal6, Actb, Flvcr1, Nav1, Zmynd15, Rilpl2, Ahdc1, Ints6l, Rce1, Wdr35, Mpp1, Ccnd2, Zfand5, Rpain,
Tmem86b, Smco4, Arfgef3, Dock5, Cdca5, Zfp513, Cers2, Prdx2, Aox4, S100b, Acox2, Phf20l1, Adam23, Use1, Dock4, Zfp189, Mettl23, Flot2, Eloc, Lrrc38, Rab40c, Dio2, Tnnt3, Card6, Igsf23,
Fxyd5, Ccdc61, Sgsm2, Insyn1, Mtres1, Stk17b, Pmpca, Apip, Spindoc, Atg4a-ps, Strip2, Bcam, Nfatc2ip, Dzip1, Adam15, Ndufaf7, H2ac25, Trdn, Zfp810, Patl1, Celf4, Slit3, Clip2, Gtf2e2, Rab3gap2,
Trpm1, Itgal, Magi2, Fam219a, Cercam, Kat2b, Knl1, Mybph, Slc25a11, Pef1, Defb19, Mro, Mras, Dok3, Stard6, Washc4, Gtpbp4, Hcn3, Gucy1a2, Ogg1, Parg, Decr1, Nme6, Ajm1, Ncapg2,
Serbp1, Cenpl, Clcn4, Dhx15, Mrpl44, Abcb7, R3hdm2, Susd6, Csnk1g2, Fam131b, Tsg101, Ncmap, Gnl3, Chfr, Lig3, Csrnp3, Wfdc6a, Pih1d1, Zbtb45, Farsa, Usp27x, D630045J12Rik, H2-Ab1, Plppr5, Leap2,
Disp1, Dtd1, Fbln7, Snx1, 4933408J17Rik, B2m, Ptgis, Lsm12, Ppm1e, Ciapin1, Ogfod3, Srsf4, Tmem170b, Kif26b, Serpinb1a, Azi2, Sppl2b, Hs6st1, Pomp, Lrrc49, Bglap2, Atp5mg, Per2, Tmem80, Tmem132c,
Gm11627, Gnb1, Hmgcr, Boll, Ncs1, Mrtfb, Mapk8ip1, Ubb, Tmsb10, Smad2, Ptch1, Fbp2, Slc25a36, Sdccag8, Smad6, Lmod2, Atp1b1, Tmem167, Map3k6, Slc22a5, Aco2, Dmkn, Ptdss2, Wrn, Ap1g1,
Dlgap2, Kmt2b, Glt28d2, Eif1b, Tmem51, Rxrb, Mrpl14, Rnf167, Trps1, Mindy3, Gm5475, Zfpm1, Zfp706, Caln1, Pax6, Dnajb11, Ass1, Rtl8b, Mmp15, Ppp1cb, Sirpb1a, Thap11, Septin4, Atp2c1, Zfp28,
Ppat, Tm9sf2, Csrnp1, Gm42674, Filip1l, Dmp1, Srrd, Chd6, Elob, Dok2, Nxph3, Lcorl, Slc25a47, Akap7, Kansl3, Gm20695, Ly6c1, Enc1, Inka2, Trpm3, Ttc21a, Pdia4, H2-Q1, Colq, Zfp763,
Morc4, Ppp1r9a, Bivm, Terf1, Wwp2, Akirin1, Uckl1, Ifrd1, Mcpt4, Gm3327, Krabd3, Ankrd35, 4833439L19Rik, Ica1l, Cdca3, Prpf4b, Wnt1, Zfp652, Slc39a10, Armc1, Osbpl11, Melk, Cbln3, Cdc37, Vgll3,
Il10, Tnfrsf1b, Nme1, Nat3, Tlr1, Lamtor2, Nup133, Snapc1, Shq1, Mis18a, Sp5, Smim7, Clu, Tmem268, Klrg2, Gpank1, Mmp11, Cdpf1, Creg1, Ppara, 4933427D06Rik, Tmem165, Eri3, Taf8, Nrf1,
Gdf5, Cidea, Nfkb2, Zfp180, Gsn, Vps8, Birc6, Clp1, Plaa, Gm4791, Hck, Daxx, Ckmt1, Hcfc1r1, Zbtb21, Usp54, Zfp677, Ube2q1, Mif, Plppr1, Spink13, Ddx21, Slc35a5, Lrrc17, Snx14,
Kbtbd3, Pnpo, Slc47a2, Dars1, Jph2, Klhl32, Fadd, Srgap2, Fbxl16, A930033H14Rik, Epn3, Vti1b, Xpo5, Sox5, Pcsk1, Abi3bp, Zfp696, Kmt5c, Ankrd40, Zfp729a, Pigm, Apmap, Pxmp4, Zfp771, Akap11,
Gas2l1, Slc16a2, Thsd7a, Dhrs7b, Arpc5, Czib, Nr1d1, Tmem106a, Enpp4, Tmem9b, Pstpip2, Zfp986, Zfp202, Fam117a, Sat2, Inpp4a, Bcl9, Sox4, Hmgb3, Foxg1, B4galnt1, Comt, Mreg, Iqgap3, Mylk3,
Traj25, Capn1, Pus1, Slc25a20, Gm37388, Stox1, Dnah17, Grwd1, Tmem33, Pfdn2, Foxo4, Itgav, Tinagl1, Ptpn11, Cnot12, Myef2, Bloc1s5, Pf4, Nes, Tbrg1, Zfp957, Cnpy2, Lnx1, Rusf1, Fos,
Mocs2, Gstm6, Actn3, Faim, Spns2, Sdhaf2, Agps, Hax1, Atp2c2, Atp11c, Lcn12, Rprd2, Mettl9, Nfkbie, Rgs13, Kcna2, Ifitm3, Vipas39, Fbn2, Uggt2, Cdkl1, Zfp942, Cyp51, AY074887, Stradb,
Uba1, Rnaset2b, Zfp738, Dnlz, Eef1akmt2, Tmem245, Lao1, Iqcg, Rbm12, Tsn, Ptges2, Ppp2r5a, Myo19, Hivep1, Pals2, Aarsd1, Prokr1, Crat, Smyd2, Fbxl14, Slco6d1, Trpc4ap, Gtf2f2, Zkscan3, Atp8b1,
Med24, Sephs2, Hsd3b7, Pigg, Prss50, Dtx3l, Tmem121, Acap1, Josd2, Uncx, Spag7, Usp1, Vamp5, Tomm7, Rxfp1, Umad1, Il6ra, Astl, Cbln1, Cln6, Mrpl57, Dlgap4, Tac4, Prkcsh, Psmc6,
Stab1, Dusp16, Cd9, Pdcd6ip, Asgr1, Srms, Mga, Rgmb, Fmo3, Oaz2, Tra2b, Or2z9, Ufsp1, Stam2, Bahcc1, Hist1h2ap, Rps6ka1, Pgbd1, Setd7, B3galt6, Mfap1b, Map1lc3b, Ndufs5, Slc52a3, Nek7,
Ciao1, Exosc10, Lrrc75b, Tfb1m, Dph2, Pgam2, Klhl13, Fzd3, Adamts12, 4933406P04Rik, Fmo4, Ero1b, Akt3, Rpl4, Rab1a, Tpp1, Rpf1, Gprc5a, Ppm1k, Jup, Tmem87b, Ankrd50, Zfp949, Vwa5a, Pmm2,
Kif1c, C2cd3, Patj, Gale, Sgms1, Gdf11, Grik2, Crbn, Trim26, Cobl, Dxo, Rgr, Retreg1, Gpr151, Cst7, Por, Il10rb, Kctd12, Slc38a8, Ddx3y, Cyb5d2, Dstyk, Prr11, Alg6, Pdgfd,
Gins4, Gm19345, Sertad2, Dvl3, Rmnd5b, Elf2, Sfxn1, Tor1aip1, Kif1b, Dcp1a, Med10, Nup214, Ipo7, Ranbp6, Pdf, Or7a40, Tox, Gm21836, Aplnr, Nrxn3, Zfp61, Fst, Klhl35, Dbn1, Tmem259,
Repin1, Snap91, Txndc16, Fhdc1, Ephb3, Krtcap2, Kcna7, Ssbp1, Slc25a12, Thsd7b, Zfp653, Il7, Pabpc5, Actr3, Elk4, Otud5, Rab40b, Bag4, Gjc1, Dstn, Dnali1, Dlg1, Sult1a1, Spsb4, Itfg1,
Tmed2, Plb1, Mcl1, Gpn2, Fcrl2, Esyt1, Traj21, Mapk1ip1, Chrnb2, Enpep, Actn1, Sfxn3, Foxred2, Sesn1, Armh1, Prkar2b, Per3, Ube4a, Grb10, Vamp4, Gpr132, Npy4r, Strn4, Gm9922, Cyp4f16,
Ak2, Lcn2, Ptprq, Pnn, Zfp219, Kcnj3, Usp46, Mast4, Pradc1, Hc, Slco2a1, Cdh13, Fnip1, Tmed1, Tmed8, Cfap210, Atp13a2, Dctd, Parp9, Adprm, Gm10762, Lpp, Elfn1, Ctxn2, Gtpbp10,
Cenpu, Limch1, Ubald1, Dpf2, Rps23rg1, Sall4, Plpp2, Dner, Enpp6, Smc2, Dennd11, Peli1, Parp11, Rassf3, Tmcc2, Spc24, Erh, Dtnb, Rnf122, Klk8, Dnajb14, Mgat5b, Arhgef11, Gfm2, Abcb5,
Llph, Surf6, Zswim2, Cd151, Swsap1, Sgk1, Lrtm1, Atp6v0a2, Ppil1, Trim27, Gbx1, Rbbp8, Tent4b, Fkbp9, Mrps5, Rarres1, Tceanc, Ybx2, Plaat1, Lgi2, Mdc1, Ramacl, Lgals3, Knstrn, Mns1,
Mfsd12, Slc2a3, Sgcd, Gpr137, Gnb1l, Pid1, Rabep2, Lgr6, Odr4, Wac, Dcaf1, Klhl34, Or4a77, Kdm6b, G6pdx, Piga, Npl, Pdzph1, Trim67, Uqcrfs1, Acot1, Trdmt1, Ank, Atp10d, Atp9b,
Gm20547, Fbxl8, Lsamp, Cramp1, Basp1, Apool, Sft2d1, Kcng2, Bckdha, Zfp609, Aff2, Aspm, Ubap1, Ccdc184, Immp2l, Myrf, Dph3, Ddx24, Chmp4b, Ahsa2, Agxt2, Fbxw2, Impg2, Tfb2m, Otud4,
Sar1b, Igdcc4, Zfand2a, Slc7a10, Sema4b, Bcl2l1, Fam167a, Lrfn3, Zfp12, Prkce, Trim7, Runx3, P4ha1, Tifa, Tpd52l2, Fancm, Tmem147, Fah, Gfpt2, Plgrkt, Luc7l2, Fut7, Tmem63b, Rfc1, Rpl29,
Gch1, Tmem234, Krtap12-22, Pacsin3, Kif2a, Med16, Manba, Rcbtb2, Akap17b, Pdcl, Tbc1d8b, Pde4b, Cnksr3, Laptm4b, Srxn1, Ppp2r5e, Bmp6, Hectd1, Hoga1, Trappc2, Sh3bgr, Tlcd3b, AI987944, Cdr2, Camkmt,
Exoc4, Myl6, Il1f10, Kif5c, Pkp4, Naa50, Gm17078, Znfx1, Or8u10, Snrpc, Poll, Ppan, Ttc41, Lyrm2, Epdr1, Arhgap44, Psma1, Zscan20, Rtf1, Sar1a, Dclre1a, H13, Zfp764, Elp4, Atpsckmt,
Gm10300, Vgll4, Gpat3, Tmem198b, Gm10964, Ceacam2, Sele, Nek11, Mzt1, Mettl25b, Or1aa2, Gtsf1, Ptpn2, Htr5b, Ctsb, Pgam1, Tmco1, Sesn2, Plin3, Trem3, Cacnb3, Rasal1, Eif5b, Pold2, Samd15,
Psma7, Secisbp2, Marchf5, Tes, Zbtb38, Tmem65, Fbxw11, Tbcc, Msantd4, Socs7, Lamtor4, Cadm2, Rtl5, Map1b, Ube2i, Lrrtm1, Mrpl42, Hnrnpr, Mamld1, Fkbp4, Cenpq, Mycn, Vac14, Pcp4l1, Rad23b,
Usp43, Lamp2, Fcgr1, Mfsd11, Rhoc, Rb1cc1, Gm17571, Socs4, Wnk2, Gimap6, Med28, Bnip3, Siah3, Fam72a, Rab33b, Keap1, Gstt2, Mpv17, Gins1, Sema3e, Celf2, D330020A13Rik, Ftcd, Gnptg, Ptpa,
Pnma8b, Ttl, Slc35b2, Lpar6, Kcnd3, Map3k7cl, Xpo4, Il13ra1, Spint1, Stag3, Zfp777, Shank2, Ccdc85a, Scamp1, 1810049J17Rik, Unkl, Mtss1, Tex48, Ccdc120, Cct6b, Rell1, Ccdc86, Grk4, Klhl3, Itgb3,
Gpr161, Disp3, Trmt13, Cks1brt, Cryba4, Zfp418, Cops8, Sap30l, Fn3k, Mcm2, Map9, Kcnv2, Itpr2, Hgfac, Asb18, Dad1, Pcdhga9, Fbxl17, Flywch2, Orc6, Gosr2, Thap1, Dimt1, Lyrm9, Ebna1bp2,
Mrm1, Marchf1, Atp2a2, Copz2, Btg2, Kdm4d, Lrrc24, Fap, Stard8, Msto1, Tmem140, Fxn, Pkd2l2, Mmadhc, Fbxw5, Med12, Dnajc10, Gpx8, Golim4, Isoc2b, Nkapd1, Dip2a, Parp14, Tox4, Tmigd1,
Klf9, Zfp143, Cep170b, Smtnl1, Rtel1, Cpne4, Rab42, Notch3, Cyp26b1, Bbs7, Camk2a, Cryzl1, Kdm5c, Cox7a1, Jag2, Gm16181, Nsg2, Dock7, Btbd3, Nacc1, Wdr47, Slc41a2, Esrrb, Elavl1, Irf4,
Mrpl35, Mt3, Tatdn1, Tmco6, Junb, Tollip, Osbpl5, Rgl3, Efhd1, Tk2, Mex3c, Ist1, Adh1, Cab39l, Vezt, Slc18b1, Gm10720, Star, P2rx4, D430019H16Rik, Twist1, Necab2, Cnnm1, Ap2s1, Csn2,
Fntb, Mrps14, Esam, Slc23a4, Aire, Dctn1, Lsm14b, Ctsl, Pbk, Cdc6, Snap23, Sf3a2, Rab17, Slc26a9, Ranbp3, Wnt7a, Cflar, Zhx3, Fam193a, Postn, Ttc13, Arid4a, Gm10643, Pde7b, Pdcd5
